Stress Fractures
Rattus norvegicus, Rat Genome Database disease ontology annotations

Fractures due to the strain caused by repetitive exercise. They are thought to arise from a combination of MUSCLE FATIGUE and bone failure, and occur in situations where BONE REMODELING predominates over repair. The most common sites of stress fractures are the METATARSUS; FIBULA; TIBIA; and FEMORAL NECK.

Identifier: DOID:9003845
Synonyms: Fatigue Fracture; Fatigue Fractures; Insufficiency Fracture; Insufficiency Fractures; March Fracture; March Fractures
Parent terms: is a Bone Fractures
Evidence codes: IEP expression pattern

Genes annotated directly (2):
- Eng (endoglin): disease progression, IEP PMID:23044046
- Acp5 (acid phosphatase 5, tartrate resistant): IEP PMID:19821772
